MP:0011352 proximal convoluted tubule brush border loss
Mus musculus, Enrichr library MGI Mammalian Phenotype 2017

Set type: genes associated with a phenotype

Genes (9):
- Aqp11 (aquaporin 11)
- Invs (inversin)
- Mep1a (meprin 1 alpha)
- Mep1b (meprin 1 beta)
- Pkhd1 (polycystic kidney and hepatic disease 1)
- Pmm2 (phosphomannomutase 2)
- Ptgs2 (prostaglandin-endoperoxide synthase 2)
- REN
- Rrm2b (ribonucleotide reductase M2 B (TP53 inducible))
